acute porphyria
Mus musculus, Alliance of Genome Resources disease annotations

A porphyria that has symptom abdominal pain, has symptom neuropathy, has symptom autonomic instability and has symptom psychosis.

Identifier: DOID:3133
Synonyms: acute porphyrias; hepatic porphyria
Parent terms: is a porphyria
Child terms with annotated genes: hereditary coproporphyria (1); erythropoietic protoporphyria (6); porphyria cutanea tarda (9); acute intermittent porphyria (2); variegate porphyria (1); hepatoerythropoietic porphyria (1)
Evidence codes: IEA electronic annotation

Associated genes (3):
- Alad (aminolevulinate, delta-, dehydratase): implicated via orthology, IEA based on ALAD (Hsa)
- G6pd2 (glucose-6-phosphate dehydrogenase 2): marker via orthology, IEA based on G6pd (Rno)
- G6pdx (glucose-6-phosphate dehydrogenase X-linked): marker via orthology, IEA based on G6pd (Rno)

Further genes annotated to more specific terms (17):
Gstm2 Gstm3 Clpx Urod Cpox Alas1 Abcg2 Uros Hfe Cyp1a2 Gstm1 Hmbs Alas2 Cyp1a1 Ppox Fech Gstm6
